Progesterone-mediated oocyte maturation
Homo sapiens, miEAA, KEGG mature

microRNAs (1423):
hsa-miR-552-3p hsa-miR-6884-3p hsa-miR-4725-5p hsa-miR-526a-5p hsa-miR-548o-5p hsa-miR-215-3p hsa-miR-3960 hsa-miR-3120-3p hsa-miR-6864-3p hsa-miR-218-1-3p hsa-miR-7159-3p hsa-miR-507 hsa-miR-381-3p hsa-miR-4732-5p hsa-miR-758-3p hsa-miR-1255b-5p hsa-miR-320d hsa-miR-7703 hsa-miR-548am-3p hsa-miR-3613-3p hsa-miR-2117 hsa-miR-376a-3p hsa-miR-3160-3p hsa-miR-4761-5p hsa-miR-126-3p
hsa-miR-3134 hsa-miR-4777-3p hsa-miR-6736-3p hsa-miR-6879-3p hsa-miR-3126-5p hsa-miR-383-3p hsa-miR-4283 hsa-miR-4253 hsa-miR-6780a-3p hsa-miR-4446-3p hsa-miR-6873-5p hsa-miR-6885-3p hsa-miR-4719 hsa-miR-624-5p hsa-miR-4326 hsa-miR-4433b-5p hsa-miR-378d hsa-miR-520h hsa-miR-6830-5p hsa-miR-1237-3p hsa-miR-4791 hsa-miR-4300 hsa-miR-494-3p hsa-miR-924 hsa-miR-578
hsa-miR-6124 hsa-miR-6868-3p hsa-miR-145-3p hsa-miR-128-3p hsa-miR-92a-2-5p hsa-miR-6739-3p hsa-miR-4279 hsa-miR-3978 hsa-miR-374a-5p hsa-miR-4753-5p hsa-miR-4728-5p hsa-miR-298 hsa-miR-3183 hsa-miR-7847-3p hsa-miR-767-5p hsa-miR-335-3p hsa-miR-6817-3p hsa-miR-4803 hsa-miR-449c-5p hsa-miR-548au-5p hsa-miR-548b-5p hsa-miR-4282 hsa-miR-1237-5p hsa-miR-2277-3p hsa-miR-658
hsa-miR-4648 hsa-miR-1-3p hsa-miR-29a-3p hsa-miR-660-5p hsa-miR-1470 hsa-miR-1226-3p hsa-miR-548bb-3p hsa-miR-5189-3p hsa-miR-2682-3p hsa-miR-593-5p hsa-miR-4299 hsa-miR-365a-5p hsa-miR-29b-3p hsa-miR-4651 hsa-miR-6831-5p hsa-miR-4727-5p hsa-miR-4456 hsa-miR-3689b-3p hsa-miR-4311 hsa-miR-93-3p hsa-miR-3918 hsa-miR-6507-5p hsa-miR-548ap-5p hsa-miR-92b-5p hsa-miR-3180
hsa-miR-6840-3p hsa-miR-501-3p hsa-miR-5581-5p hsa-miR-5699-3p hsa-miR-331-3p hsa-miR-3124-3p hsa-miR-4779 hsa-miR-3689a-3p hsa-miR-1343-3p hsa-miR-146a-3p hsa-miR-122-5p hsa-miR-6741-3p hsa-miR-3664-5p hsa-miR-4667-3p hsa-miR-4428 hsa-miR-4712-5p hsa-miR-6777-3p hsa-miR-208b-3p hsa-miR-519d-3p hsa-miR-4646-5p hsa-miR-4721 hsa-miR-384 hsa-miR-2276-3p hsa-miR-101-3p hsa-miR-4799-5p
hsa-let-7a-5p hsa-miR-548ap-3p hsa-miR-5006-3p hsa-miR-301a-5p hsa-miR-522-3p hsa-miR-3065-3p hsa-miR-4659a-5p hsa-miR-4526 hsa-miR-6510-5p hsa-miR-6729-5p hsa-miR-33b-5p hsa-miR-1268a hsa-miR-487a-3p hsa-miR-6886-3p hsa-miR-503-5p hsa-miR-7154-5p hsa-miR-17-3p hsa-miR-92a-1-5p hsa-miR-512-5p hsa-miR-378e hsa-miR-3117-5p hsa-miR-1271-5p hsa-miR-6832-3p hsa-miR-18a-3p hsa-miR-4302
hsa-miR-6788-5p hsa-miR-3176 hsa-miR-4319 hsa-miR-219a-2-3p hsa-miR-548ar-5p hsa-miR-187-5p hsa-miR-583 hsa-miR-7845-5p hsa-miR-5703 hsa-miR-523-5p hsa-miR-4709-5p hsa-miR-372-5p hsa-miR-23a-3p hsa-miR-3152-5p hsa-miR-642b-5p hsa-miR-6836-5p hsa-miR-4731-5p hsa-miR-378c hsa-miR-556-3p hsa-miR-6737-5p hsa-miR-548ay-5p hsa-miR-6792-3p hsa-miR-511-3p hsa-miR-1908-5p hsa-miR-7159-5p
hsa-miR-4703-5p hsa-miR-6883-3p hsa-miR-4432 hsa-miR-367-3p hsa-miR-1273h-5p hsa-miR-142-5p hsa-miR-4524a-3p hsa-miR-6728-5p hsa-miR-6743-5p hsa-miR-562 hsa-miR-877-5p hsa-miR-4482-5p hsa-miR-520b-3p hsa-miR-539-5p hsa-miR-224-5p hsa-miR-4455 hsa-miR-4692 hsa-miR-5585-5p hsa-miR-4666b hsa-miR-548h-3p hsa-miR-4716-3p hsa-let-7i-5p hsa-miR-4433a-3p hsa-miR-3622b-3p hsa-miR-5591-3p
hsa-miR-6866-3p hsa-miR-4498 hsa-miR-105-5p hsa-miR-6764-3p hsa-miR-3121-3p hsa-miR-154-3p hsa-miR-2113 hsa-miR-492 hsa-miR-6765-3p hsa-miR-6837-5p hsa-miR-744-3p hsa-miR-4705 hsa-miR-184 hsa-miR-4733-3p hsa-miR-2909 hsa-miR-1294 hsa-miR-6514-3p hsa-miR-5680 hsa-miR-5688 hsa-miR-588 hsa-miR-5588-5p hsa-miR-6789-5p hsa-miR-3941 hsa-miR-4775 hsa-miR-4262
hsa-miR-7114-5p hsa-miR-3617-5p hsa-miR-7-1-3p hsa-miR-130a-5p hsa-miR-1295b-5p hsa-miR-548as-3p hsa-miR-3671 hsa-miR-455-3p hsa-miR-548aq-3p hsa-miR-3065-5p hsa-miR-1225-3p hsa-miR-502-5p hsa-miR-935 hsa-miR-515-5p hsa-miR-212-3p hsa-miR-30e-5p hsa-miR-545-3p hsa-miR-3714 hsa-miR-5583-3p hsa-miR-3130-5p hsa-miR-3155b hsa-miR-496 hsa-miR-548c-5p hsa-miR-194-5p hsa-let-7c-5p
hsa-miR-4430 hsa-miR-6751-5p hsa-miR-34a-3p hsa-miR-4294 hsa-miR-6858-5p hsa-miR-222-3p hsa-miR-20b-5p hsa-miR-4712-3p hsa-miR-550a-5p hsa-miR-3157-5p hsa-miR-643 hsa-miR-4287 hsa-miR-373-3p hsa-miR-4654 hsa-miR-548ah-3p hsa-miR-374a-3p hsa-miR-367-5p hsa-miR-4713-3p hsa-miR-4668-5p hsa-miR-6513-5p hsa-miR-765 hsa-miR-365b-5p hsa-miR-106a-5p hsa-miR-3911 hsa-miR-29b-2-5p
hsa-let-7e-5p hsa-miR-30a-3p hsa-miR-552-5p hsa-miR-6855-5p hsa-miR-548j-3p hsa-miR-1278 hsa-miR-6803-5p hsa-miR-190b-5p hsa-miR-708-5p hsa-miR-22-3p hsa-miR-25-5p hsa-miR-519c-3p hsa-miR-181a-2-3p hsa-miR-192-3p hsa-miR-6794-3p hsa-miR-3691-3p hsa-miR-132-3p hsa-miR-6780a-5p hsa-miR-3924 hsa-miR-3192-5p hsa-miR-4273 hsa-miR-584-3p hsa-miR-579-3p hsa-miR-6876-3p hsa-miR-6832-5p
hsa-miR-3972 hsa-let-7b-3p hsa-miR-942-3p hsa-miR-370-3p hsa-miR-374b-3p hsa-miR-520g-3p hsa-miR-483-3p hsa-miR-7109-5p hsa-miR-4795-5p hsa-miR-3646 hsa-miR-7974 hsa-miR-99b-5p hsa-miR-3976 hsa-miR-4437 hsa-miR-6721-5p hsa-miR-378a-3p hsa-miR-518c-3p hsa-miR-150-3p hsa-miR-451a hsa-miR-1202 hsa-miR-30c-1-3p hsa-miR-4649-5p hsa-miR-576-5p hsa-miR-29b-1-5p hsa-miR-99a-5p
hsa-miR-4328 hsa-miR-3913-5p hsa-miR-487b-3p hsa-miR-4271 hsa-miR-214-5p hsa-miR-125b-1-3p hsa-miR-708-3p hsa-miR-4261 hsa-miR-4433a-5p hsa-miR-6872-3p hsa-let-7d-5p hsa-miR-21-5p hsa-miR-891a-3p hsa-miR-6774-5p hsa-miR-3678-5p hsa-miR-141-5p hsa-miR-378i hsa-miR-885-3p hsa-miR-3944-5p hsa-miR-561-3p hsa-miR-3922-5p hsa-miR-3926 hsa-miR-3909 hsa-miR-505-3p hsa-miR-4534
hsa-miR-4732-3p hsa-miR-186-5p hsa-miR-4458 hsa-miR-134-5p hsa-let-7b-5p hsa-miR-466 hsa-miR-146a-5p hsa-miR-3135b hsa-miR-653-3p hsa-miR-4454 hsa-miR-762 hsa-miR-520c-3p hsa-miR-4518 hsa-miR-502-3p hsa-miR-142-3p hsa-miR-497-3p hsa-miR-4695-3p hsa-miR-7854-3p hsa-miR-548y hsa-miR-6847-5p hsa-miR-548l hsa-miR-3934-3p hsa-miR-6893-5p hsa-miR-6891-5p hsa-miR-4638-5p
hsa-miR-6499-3p hsa-miR-29c-5p hsa-miR-122b-5p hsa-miR-143-3p hsa-miR-217-5p hsa-miR-6833-3p hsa-miR-30b-3p hsa-miR-3940-3p hsa-miR-8072 hsa-miR-551b-5p hsa-miR-6795-5p hsa-miR-6890-3p hsa-miR-484 hsa-miR-668-5p hsa-miR-6876-5p hsa-miR-664a-3p hsa-miR-7155-5p hsa-miR-4731-3p hsa-miR-6516-3p hsa-miR-409-3p hsa-miR-629-3p hsa-miR-581 hsa-miR-6747-5p hsa-miR-6501-5p hsa-miR-548w
hsa-miR-4769-5p hsa-miR-3145-5p hsa-miR-644a hsa-miR-454-5p hsa-miR-585-3p hsa-miR-548ak hsa-miR-6735-5p hsa-miR-520e-3p hsa-miR-6781-3p hsa-miR-6816-5p hsa-miR-4667-5p hsa-miR-374b-5p hsa-miR-3138 hsa-miR-212-5p hsa-miR-671-5p hsa-miR-4289 hsa-miR-4672 hsa-miR-4531 hsa-miR-601 hsa-miR-6756-5p hsa-miR-4799-3p hsa-miR-627-3p hsa-miR-7-2-3p hsa-miR-4755-5p hsa-miR-519a-3p
hsa-miR-27b-3p hsa-miR-744-5p hsa-miR-548ae-3p hsa-miR-8060 hsa-miR-5010-5p hsa-miR-4786-5p hsa-miR-181b-5p hsa-miR-874-3p hsa-miR-4680-5p hsa-miR-129-1-3p hsa-let-7f-5p hsa-miR-205-5p hsa-miR-5696 hsa-miR-191-5p hsa-miR-8089 hsa-miR-3187-3p hsa-miR-203a-3p hsa-miR-615-3p hsa-miR-548as-5p hsa-miR-6766-5p hsa-miR-3163 hsa-miR-4770 hsa-miR-519d-5p hsa-miR-543 hsa-miR-4252
hsa-miR-6512-3p hsa-miR-1307-3p hsa-miR-6717-5p hsa-miR-302c-3p hsa-miR-3189-3p hsa-miR-6810-5p hsa-miR-2054 hsa-miR-4632-5p hsa-miR-548ah-5p hsa-miR-4483 hsa-miR-4750-3p hsa-miR-1322 hsa-miR-519e-5p hsa-miR-7162-3p hsa-miR-8085 hsa-miR-4698 hsa-miR-4660 hsa-miR-500b-3p hsa-miR-6807-5p hsa-miR-410-3p hsa-miR-338-3p hsa-miR-548at-5p hsa-miR-330-5p hsa-miR-3611 hsa-miR-6879-5p
hsa-miR-3916 hsa-miR-605-3p hsa-miR-5190 hsa-miR-3167 hsa-miR-513a-3p hsa-miR-4715-3p hsa-miR-6808-3p hsa-miR-371a-5p hsa-miR-5582-5p hsa-miR-599 hsa-miR-5002-5p hsa-miR-6085 hsa-miR-4298 hsa-miR-651-3p hsa-miR-8485 hsa-miR-342-3p hsa-miR-8053 hsa-miR-580-5p hsa-miR-585-5p hsa-miR-4724-5p hsa-miR-26a-1-3p hsa-miR-376c-3p hsa-miR-1275 hsa-miR-4685-5p hsa-miR-342-5p
hsa-miR-1255a hsa-miR-5006-5p hsa-miR-4738-3p hsa-miR-6838-5p hsa-miR-4713-5p hsa-miR-4423-5p hsa-miR-6867-3p hsa-miR-5590-5p hsa-miR-4441 hsa-miR-6778-3p hsa-miR-1305 hsa-miR-3936 hsa-miR-1297 hsa-miR-3622a-3p hsa-miR-520a-3p hsa-miR-3173-3p hsa-miR-4711-3p hsa-miR-6748-3p hsa-miR-154-5p hsa-miR-7856-5p hsa-miR-5186 hsa-miR-1343-5p hsa-miR-2681-5p hsa-miR-6812-5p hsa-miR-93-5p
hsa-miR-4487 hsa-miR-4755-3p hsa-miR-4420 hsa-miR-646 hsa-miR-6759-3p hsa-miR-584-5p hsa-miR-6833-5p hsa-miR-1293 hsa-miR-6778-5p hsa-miR-4514 hsa-miR-130b-5p hsa-miR-5580-3p hsa-miR-3187-5p hsa-miR-450a-2-3p hsa-miR-1290 hsa-miR-4469 hsa-miR-5589-5p hsa-miR-3175 hsa-miR-940 hsa-miR-570-3p hsa-let-7a-3p hsa-miR-149-3p hsa-miR-4761-3p hsa-miR-378a-5p hsa-miR-4639-3p
hsa-miR-3927-5p hsa-miR-513a-5p hsa-miR-6165 hsa-let-7g-3p hsa-miR-4635 hsa-miR-3938 hsa-miR-6772-5p hsa-miR-558 hsa-miR-3935 hsa-miR-3688-3p hsa-miR-6780b-5p hsa-miR-5197-3p hsa-miR-663a hsa-miR-548n hsa-miR-23b-3p hsa-miR-3612 hsa-miR-4436b-5p hsa-miR-7158-3p hsa-miR-4423-3p hsa-miR-6811-3p hsa-miR-301b-3p hsa-miR-6851-5p hsa-miR-5572 hsa-miR-377-3p hsa-miR-299-3p
hsa-miR-4717-5p hsa-miR-6771-3p hsa-miR-4517 hsa-miR-10b-3p hsa-miR-2682-5p hsa-miR-6831-3p hsa-miR-370-5p hsa-miR-483-5p hsa-miR-4724-3p hsa-miR-3614-3p hsa-miR-582-5p hsa-miR-150-5p hsa-miR-548aw hsa-miR-4652-5p hsa-miR-4666a-3p hsa-miR-378b hsa-miR-6894-5p hsa-miR-606 hsa-miR-5591-5p hsa-miR-188-5p hsa-miR-6889-5p hsa-miR-3200-5p hsa-miR-1277-5p hsa-miR-665 hsa-miR-3177-3p
hsa-miR-30c-2-3p hsa-miR-548x-3p hsa-miR-892c-5p hsa-miR-4259 hsa-miR-7156-5p hsa-miR-365a-3p hsa-miR-4257 hsa-miR-302b-3p hsa-miR-190a-3p hsa-miR-6762-3p hsa-miR-525-5p hsa-miR-6769b-5p hsa-miR-7110-3p hsa-miR-548c-3p hsa-miR-6132 hsa-miR-4500 hsa-miR-486-3p hsa-miR-145-5p hsa-miR-6839-5p hsa-miR-6742-5p hsa-miR-4277 hsa-miR-1283 hsa-miR-548z hsa-miR-181d-5p hsa-miR-6857-5p
hsa-miR-4524a-5p hsa-miR-3925-3p hsa-miR-448 hsa-miR-4689 hsa-miR-4314 hsa-miR-4781-3p hsa-miR-326 hsa-miR-6834-5p hsa-miR-526b-5p hsa-miR-4796-3p hsa-miR-488-3p hsa-miR-1301-5p hsa-miR-4742-3p hsa-miR-363-5p hsa-miR-30c-5p hsa-miR-5579-5p hsa-miR-2861 hsa-miR-361-5p hsa-miR-125a-3p hsa-miR-497-5p hsa-miR-4725-3p hsa-miR-3126-3p hsa-miR-495-3p hsa-miR-499b-5p hsa-miR-524-5p
hsa-miR-503-3p hsa-miR-6856-5p hsa-miR-7113-3p hsa-miR-660-3p hsa-miR-4291 hsa-miR-5683 hsa-miR-1248 hsa-miR-8055 hsa-miR-548av-5p hsa-miR-141-3p hsa-miR-499a-3p hsa-miR-8077 hsa-miR-6800-5p hsa-miR-3125 hsa-miR-183-5p hsa-miR-9-3p hsa-miR-519c-5p hsa-miR-4310 hsa-miR-548ad-5p hsa-miR-10a-5p hsa-miR-153-5p hsa-miR-6762-5p hsa-miR-2115-3p hsa-miR-6820-3p hsa-miR-3127-5p
hsa-miR-6798-3p hsa-miR-221-3p hsa-miR-425-5p hsa-miR-7160-5p hsa-miR-6870-5p hsa-miR-574-5p hsa-miR-4768-3p hsa-miR-548az-5p hsa-miR-23a-5p hsa-miR-1244 hsa-miR-4424 hsa-miR-6825-5p hsa-miR-200c-3p hsa-miR-637 hsa-miR-769-3p hsa-miR-5582-3p hsa-miR-181a-5p hsa-miR-623 hsa-miR-6734-3p hsa-miR-522-5p hsa-miR-2116-3p hsa-miR-30a-5p hsa-miR-3922-3p hsa-miR-95-5p hsa-miR-3191-5p
hsa-miR-3927-3p hsa-miR-151b hsa-miR-520c-5p hsa-miR-6888-5p hsa-miR-548j-5p hsa-miR-1224-3p hsa-miR-3666 hsa-miR-204-3p hsa-miR-6740-5p hsa-miR-619-5p hsa-miR-133b hsa-miR-7978 hsa-miR-1249-5p hsa-miR-7973 hsa-miR-4772-5p hsa-miR-28-5p hsa-miR-3157-3p hsa-miR-3606-3p hsa-miR-4477b hsa-miR-888-5p hsa-miR-7154-3p hsa-miR-182-5p hsa-miR-100-5p hsa-miR-3159 hsa-miR-4700-5p
hsa-miR-642b-3p hsa-miR-508-5p hsa-miR-4670-3p hsa-miR-18a-5p hsa-miR-518d-5p hsa-miR-592 hsa-miR-4429 hsa-miR-140-3p hsa-miR-16-5p hsa-miR-27a-5p hsa-miR-32-5p hsa-miR-4260 hsa-miR-6868-5p hsa-miR-518a-3p hsa-miR-130b-3p hsa-miR-7151-5p hsa-miR-206 hsa-miR-194-3p hsa-miR-664b-3p hsa-miR-1295b-3p hsa-miR-197-3p hsa-miR-3686 hsa-miR-5787 hsa-miR-193b-3p hsa-miR-4505
hsa-miR-650 hsa-miR-4687-3p hsa-miR-7843-5p hsa-miR-4280 hsa-miR-5701 hsa-miR-1200 hsa-miR-4789-3p hsa-miR-92b-3p hsa-miR-3977 hsa-miR-1468-3p hsa-miR-4489 hsa-miR-498-5p hsa-miR-718 hsa-miR-409-5p hsa-miR-6856-3p hsa-miR-1267 hsa-miR-5000-5p hsa-miR-6852-3p hsa-miR-485-5p hsa-miR-3929 hsa-miR-4691-3p hsa-miR-548am-5p hsa-miR-224-3p hsa-miR-6866-5p hsa-miR-939-5p
hsa-miR-4633-5p hsa-miR-373-5p hsa-miR-302e hsa-miR-6813-5p hsa-miR-202-3p hsa-miR-4706 hsa-miR-27a-3p hsa-miR-5195-3p hsa-miR-3674 hsa-miR-513b-5p hsa-miR-129-5p hsa-miR-215-5p hsa-miR-125b-5p hsa-miR-518f-5p hsa-miR-6738-3p hsa-miR-3942-5p hsa-miR-320a-3p hsa-miR-378h hsa-miR-335-5p hsa-miR-3665 hsa-miR-504-3p hsa-miR-5706 hsa-miR-548d-5p hsa-miR-548aq-5p hsa-miR-7111-3p
hsa-miR-200b-3p hsa-miR-6861-3p hsa-miR-3680-3p hsa-miR-4524b-3p hsa-miR-1285-3p hsa-miR-3658 hsa-miR-4708-3p hsa-miR-1253 hsa-miR-3074-5p hsa-miR-423-3p hsa-miR-4286 hsa-miR-4452 hsa-miR-1238-5p hsa-miR-4723-3p hsa-miR-1296-5p hsa-miR-3122 hsa-miR-301b-5p hsa-miR-4664-5p hsa-miR-26b-5p hsa-miR-7157-5p hsa-miR-4290 hsa-miR-668-3p hsa-miR-20a-5p hsa-miR-6775-5p hsa-miR-1250-3p
hsa-miR-302a-3p hsa-miR-675-3p hsa-miR-1266-3p hsa-miR-766-5p hsa-miR-548ay-3p hsa-miR-4677-3p hsa-miR-3678-3p hsa-miR-6773-3p hsa-miR-6089 hsa-miR-6785-5p hsa-miR-3137 hsa-miR-548an hsa-miR-214-3p hsa-miR-372-3p hsa-miR-7161-3p hsa-miR-548aa hsa-miR-764 hsa-miR-301a-3p hsa-miR-6769b-3p hsa-miR-3152-3p hsa-miR-148b-3p hsa-miR-193a-5p hsa-miR-6809-3p hsa-miR-3180-3p hsa-miR-548e-5p
hsa-miR-6727-5p hsa-miR-501-5p hsa-miR-603 hsa-miR-6768-5p hsa-miR-514a-5p hsa-miR-6726-5p hsa-miR-6859-5p hsa-miR-450b-5p hsa-let-7c-3p hsa-miR-519b-5p hsa-miR-548u hsa-miR-4697-5p hsa-miR-3164 hsa-miR-564 hsa-miR-4421 hsa-miR-6134 hsa-miR-4478 hsa-miR-125a-5p hsa-miR-4795-3p hsa-miR-4682 hsa-miR-346 hsa-miR-4297 hsa-miR-1233-5p hsa-miR-505-5p hsa-miR-4668-3p
hsa-miR-3682-5p hsa-miR-4684-5p hsa-miR-329-3p hsa-miR-1234-3p hsa-miR-107 hsa-miR-4323 hsa-miR-1268b hsa-miR-5187-5p hsa-miR-548g-5p hsa-miR-4708-5p hsa-miR-363-3p hsa-miR-187-3p hsa-miR-424-5p hsa-miR-4733-5p hsa-miR-520d-3p hsa-miR-1178-3p hsa-miR-3919 hsa-miR-6891-3p hsa-miR-3908 hsa-miR-641 hsa-miR-4639-5p hsa-miR-636 hsa-miR-4714-3p hsa-miR-6745 hsa-miR-6779-5p
hsa-miR-181b-2-3p hsa-miR-5189-5p hsa-miR-9-5p hsa-miR-140-5p hsa-miR-5698 hsa-miR-548ac hsa-miR-18b-5p hsa-miR-548ae-5p hsa-miR-183-3p hsa-miR-6847-3p hsa-miR-6827-3p hsa-miR-1976 hsa-miR-548s hsa-miR-185-3p hsa-miR-6072 hsa-miR-3619-5p hsa-miR-600 hsa-miR-106b-5p hsa-miR-103a-3p hsa-miR-4753-3p hsa-miR-421 hsa-miR-218-2-3p hsa-miR-3690 hsa-miR-4254 hsa-miR-4470
hsa-miR-4722-5p hsa-miR-4662a-3p hsa-miR-6829-3p hsa-miR-4720-5p hsa-miR-296-3p hsa-miR-3197 hsa-miR-510-5p hsa-miR-4270 hsa-miR-6887-5p hsa-miR-10b-5p hsa-miR-204-5p hsa-miR-548q hsa-miR-23c hsa-miR-1226-5p hsa-miR-557 hsa-miR-1227-3p hsa-miR-573 hsa-miR-613 hsa-miR-139-5p hsa-miR-4735-3p hsa-miR-770-5p hsa-miR-146b-5p hsa-miR-6892-3p hsa-miR-4465 hsa-miR-518b
hsa-miR-548h-5p hsa-miR-3158-3p hsa-miR-6883-5p hsa-miR-4690-3p hsa-miR-26b-3p hsa-miR-155-5p hsa-miR-196a-5p hsa-let-7a-2-3p hsa-miR-4516 hsa-miR-106a-3p hsa-miR-96-5p hsa-miR-1208 hsa-miR-4318 hsa-miR-3917 hsa-miR-181b-3p hsa-miR-297 hsa-miR-4714-5p hsa-miR-377-5p hsa-miR-608 hsa-miR-518a-5p hsa-miR-375-3p hsa-miR-4800-5p hsa-miR-192-5p hsa-miR-6731-5p hsa-miR-146b-3p
hsa-miR-211-5p hsa-miR-6515-5p hsa-miR-520a-5p hsa-miR-5693 hsa-miR-296-5p hsa-miR-3201 hsa-miR-429 hsa-miR-4784 hsa-miR-6880-5p hsa-miR-874-5p hsa-miR-559 hsa-miR-6765-5p hsa-miR-7976 hsa-miR-6730-5p hsa-miR-34b-3p hsa-miR-125b-2-3p hsa-miR-4641 hsa-miR-195-3p hsa-miR-6867-5p hsa-miR-302d-3p hsa-miR-149-5p hsa-miR-1912-3p hsa-miR-4744 hsa-miR-6502-5p hsa-miR-4476
hsa-miR-190a-5p hsa-miR-8054 hsa-miR-769-5p hsa-miR-431-5p hsa-miR-520f-5p hsa-miR-4768-5p hsa-miR-6786-3p hsa-miR-1301-3p hsa-miR-3672 hsa-miR-670-3p hsa-miR-5007-5p hsa-miR-488-5p hsa-miR-518f-3p hsa-miR-6787-5p hsa-miR-3609 hsa-miR-6853-5p hsa-miR-518e-5p hsa-miR-34a-5p hsa-miR-6763-5p hsa-miR-6878-5p hsa-miR-324-3p hsa-miR-7977 hsa-miR-6869-5p hsa-miR-3616-3p hsa-miR-1288-5p
hsa-miR-7161-5p hsa-miR-18b-3p hsa-miR-4638-3p hsa-miR-6799-3p hsa-miR-7-5p hsa-miR-4763-3p hsa-miR-422a hsa-miR-449b-3p hsa-miR-4468 hsa-miR-5001-3p hsa-miR-527 hsa-miR-3155a hsa-miR-124-5p hsa-miR-518c-5p hsa-miR-548aj-3p hsa-miR-6845-5p hsa-miR-5586-3p hsa-miR-6754-5p hsa-miR-200a-3p hsa-miR-4438 hsa-miR-452-5p hsa-miR-4691-5p hsa-miR-412-3p hsa-miR-526b-3p hsa-miR-3907
hsa-miR-625-3p hsa-miR-6824-3p hsa-miR-4325 hsa-miR-339-5p hsa-miR-2110 hsa-miR-1909-3p hsa-miR-548ab hsa-miR-3190-3p hsa-miR-185-5p hsa-miR-3170 hsa-miR-518d-3p hsa-miR-3133 hsa-miR-635 hsa-miR-1914-5p hsa-miR-4509 hsa-miR-6798-5p hsa-miR-5004-5p hsa-miR-626 hsa-miR-607 hsa-miR-885-5p hsa-miR-6794-5p hsa-miR-5589-3p hsa-miR-1207-3p hsa-miR-3150b-3p hsa-miR-433-3p
hsa-miR-5090 hsa-miR-548o-3p hsa-miR-612 hsa-miR-4539 hsa-miR-3605-5p hsa-miR-3127-3p hsa-miR-5088-5p hsa-miR-3196 hsa-miR-4525 hsa-miR-876-5p hsa-miR-519a-5p hsa-miR-6791-3p hsa-miR-5695 hsa-miR-223-5p hsa-miR-4688 hsa-miR-300 hsa-miR-548at-3p hsa-miR-3689c hsa-let-7g-5p hsa-miR-3650 hsa-miR-655-5p hsa-miR-877-3p hsa-miR-4747-3p hsa-miR-605-5p hsa-miR-6884-5p
hsa-miR-126-5p hsa-miR-616-5p hsa-miR-4482-3p hsa-miR-320b hsa-miR-7111-5p hsa-miR-4723-5p hsa-miR-211-3p hsa-miR-6507-3p hsa-miR-4535 hsa-miR-7156-3p hsa-miR-1825 hsa-miR-889-3p hsa-miR-670-5p hsa-miR-6862-5p hsa-miR-2053 hsa-miR-4659b-5p hsa-miR-519b-3p hsa-miR-6720-5p hsa-miR-4790-3p hsa-miR-544a hsa-miR-500a-3p hsa-miR-3148 hsa-miR-550a-3p hsa-miR-7855-5p hsa-miR-548au-3p
hsa-miR-449a hsa-miR-5047 hsa-miR-6797-5p hsa-miR-499a-5p hsa-miR-26a-5p hsa-miR-98-3p hsa-miR-892b hsa-miR-577 hsa-miR-8076 hsa-let-7f-1-3p hsa-miR-6814-5p hsa-miR-590-3p hsa-miR-6808-5p hsa-miR-659-5p hsa-miR-4477a hsa-miR-889-5p hsa-miR-345-3p hsa-miR-548d-3p hsa-miR-622 hsa-miR-4656 hsa-miR-152-3p hsa-miR-25-3p hsa-miR-548k hsa-miR-6760-3p hsa-miR-4703-3p
hsa-miR-4782-5p hsa-miR-148a-5p hsa-miR-569 hsa-miR-6722-3p hsa-miR-4529-5p hsa-miR-6769a-5p hsa-miR-3616-5p hsa-miR-657 hsa-miR-4716-5p hsa-miR-4492 hsa-miR-6893-3p hsa-miR-1911-5p hsa-miR-16-2-3p hsa-miR-4443 hsa-miR-3128 hsa-miR-451b hsa-miR-151a-5p hsa-miR-548v hsa-miR-181c-5p hsa-miR-5685 hsa-miR-4324 hsa-miR-4643 hsa-miR-4256 hsa-miR-676-5p hsa-miR-320c
hsa-miR-382-3p hsa-miR-450a-1-3p hsa-miR-210-3p hsa-miR-520f-3p hsa-miR-4508 hsa-miR-5010-3p hsa-miR-6799-5p hsa-miR-195-5p hsa-miR-2467-3p hsa-miR-138-5p hsa-miR-656-3p hsa-miR-6789-3p hsa-miR-218-5p hsa-miR-4524b-5p hsa-miR-575 hsa-miR-4741 hsa-miR-340-3p hsa-miR-3689d hsa-miR-4488 hsa-miR-8082 hsa-miR-3617-3p hsa-miR-449b-5p hsa-miR-3190-5p hsa-miR-6516-5p hsa-miR-1273h-3p
hsa-miR-938 hsa-miR-196b-5p hsa-miR-6819-5p hsa-miR-654-3p hsa-miR-5584-3p hsa-miR-634 hsa-miR-6716-5p hsa-miR-15b-3p hsa-miR-5001-5p hsa-miR-1246 hsa-miR-193a-3p hsa-miR-6787-3p hsa-miR-6088 hsa-miR-5089-3p hsa-miR-371b-3p hsa-miR-33a-3p hsa-miR-4530 hsa-miR-8078 hsa-miR-432-5p hsa-miR-1302 hsa-miR-3652 hsa-miR-5011-5p hsa-miR-766-3p hsa-miR-490-5p hsa-miR-6758-5p
hsa-miR-6852-5p hsa-miR-365b-3p hsa-miR-6077 hsa-miR-3664-3p hsa-miR-3119 hsa-miR-4275 hsa-miR-6881-3p hsa-miR-3161 hsa-miR-6777-5p hsa-miR-4511 hsa-miR-216b-5p hsa-miR-6734-5p hsa-miR-1183 hsa-miR-4776-3p hsa-miR-4480 hsa-miR-509-3-5p hsa-miR-499b-3p hsa-miR-5196-3p hsa-miR-548f-5p hsa-miR-19b-3p hsa-miR-6084 hsa-miR-625-5p hsa-miR-450b-3p hsa-miR-2276-5p hsa-miR-4757-3p
hsa-miR-1266-5p hsa-miR-15b-5p hsa-miR-19a-3p hsa-miR-920 hsa-miR-6756-3p hsa-miR-33a-5p hsa-miR-4295 hsa-miR-6860 hsa-miR-4685-3p hsa-miR-6506-5p hsa-miR-4801 hsa-miR-548t-5p hsa-miR-148a-3p hsa-miR-3692-3p hsa-miR-362-3p hsa-miR-219b-5p hsa-miR-15a-5p hsa-miR-4676-5p hsa-miR-4434 hsa-miR-6744-5p hsa-miR-6845-3p hsa-miR-4766-3p hsa-miR-6835-3p hsa-miR-548bb-5p hsa-miR-4293
hsa-miR-7106-5p hsa-miR-302a-5p hsa-miR-6783-3p hsa-miR-3064-3p hsa-miR-378f hsa-miR-887-5p hsa-miR-31-5p hsa-miR-6728-3p hsa-miR-3663-3p hsa-miR-4729 hsa-miR-4777-5p hsa-miR-6757-3p hsa-miR-544b hsa-miR-548t-3p hsa-miR-1207-5p hsa-miR-1247-3p hsa-miR-939-3p hsa-miR-4677-5p hsa-miR-29c-3p hsa-miR-1827 hsa-miR-3943 hsa-miR-4284 hsa-miR-4710 hsa-miR-6779-3p hsa-miR-5590-3p
hsa-miR-3173-5p hsa-miR-944 hsa-miR-23b-5p hsa-miR-510-3p hsa-miR-4301 hsa-miR-3910 hsa-miR-199a-5p hsa-miR-567 hsa-miR-3180-5p hsa-miR-642a-3p hsa-miR-186-3p hsa-miR-761 hsa-miR-4317 hsa-miR-541-3p hsa-miR-760 hsa-miR-3660 hsa-miR-6090 hsa-miR-638 hsa-miR-4711-5p hsa-miR-137-3p hsa-miR-6804-5p hsa-miR-199a-3p hsa-miR-92a-3p hsa-miR-6503-3p hsa-miR-1233-3p
hsa-miR-6748-5p hsa-miR-532-3p hsa-miR-6871-5p hsa-miR-208a-3p hsa-miR-3191-3p hsa-miR-5003-5p hsa-miR-30d-3p hsa-miR-133a-3p hsa-miR-34c-5p hsa-miR-5681a hsa-miR-6859-3p hsa-miR-4675 hsa-miR-548i hsa-miR-542-3p hsa-miR-6826-3p hsa-miR-7107-5p hsa-miR-200c-5p hsa-miR-34b-5p hsa-miR-4774-3p hsa-miR-4679 hsa-miR-324-5p hsa-miR-654-5p hsa-miR-486-5p hsa-miR-4773 hsa-miR-6846-3p
hsa-miR-4519 hsa-miR-4735-5p hsa-miR-7152-5p hsa-miR-4793-5p hsa-miR-4749-5p hsa-miR-30d-5p hsa-miR-4655-5p hsa-miR-6861-5p hsa-miR-1281 hsa-miR-6875-5p hsa-miR-378j hsa-miR-24-3p hsa-miR-548x-5p hsa-miR-6849-3p hsa-miR-124-3p hsa-miR-455-5p hsa-miR-6755-3p hsa-miR-4436b-3p hsa-miR-922 hsa-miR-3691-5p hsa-miR-8071 hsa-miR-98-5p hsa-miR-3144-5p hsa-miR-4665-5p hsa-miR-3675-5p
hsa-miR-4756-3p hsa-miR-500b-5p hsa-miR-6770-5p hsa-miR-630 hsa-miR-130a-3p hsa-miR-873-5p hsa-miR-1910-3p hsa-miR-548aj-5p hsa-miR-4649-3p hsa-miR-513c-3p hsa-miR-362-5p hsa-miR-595 hsa-miR-302f hsa-miR-491-3p hsa-miR-30b-5p hsa-miR-4789-5p hsa-miR-4448 hsa-miR-454-3p hsa-miR-6802-5p hsa-miR-3662 hsa-miR-548a-5p hsa-miR-376b-3p hsa-miR-5587-3p hsa-miR-383-5p hsa-miR-6873-3p
hsa-miR-642a-5p hsa-miR-371b-5p hsa-miR-143-5p hsa-miR-6511a-5p hsa-miR-10a-3p hsa-miR-6827-5p hsa-miR-1323 hsa-miR-223-3p hsa-miR-6742-3p hsa-miR-6768-3p hsa-miR-597-5p hsa-miR-6836-3p hsa-miR-30e-3p hsa-miR-340-5p hsa-miR-548b-3p hsa-miR-3937 hsa-miR-4701-5p hsa-miR-17-5p hsa-miR-6823-5p hsa-miR-6086 hsa-miR-1229-3p hsa-miR-3150a-3p hsa-miR-4762-5p
